# polysome binding (GO:1905538)

Organism: Homo sapiens
Source: miEAA, GO Annotations indirect mature

microRNAs (17):
- hsa-miR-25-3p
- hsa-miR-125a-5p
- hsa-let-7a-3p
- hsa-miR-107
- hsa-miR-149-5p
- hsa-miR-93-3p
- hsa-let-7a-5p
- hsa-miR-505-3p
- hsa-miR-128-3p
- hsa-let-7c-5p
- hsa-miR-370-3p
- hsa-miR-335-5p
- hsa-let-7e-5p
- hsa-miR-26b-5p
- hsa-miR-124-3p
- hsa-miR-125b-5p
- hsa-let-7b-5p
